# TG(14:0/18:4(6Z,9Z,12Z,15Z)/20:4(5Z,8Z,11Z,14Z))

Organism: Homo sapiens
Source: Harmonizome dataset HMDB Metabolites of Enzymes
Set type: metabolite
Association: protein-metabolite associations by manual literature curation
Measurement: association by literature curation

Genes (34):
- APOA1 (apolipoprotein A1)
- APOA4 (apolipoprotein A4)
- APOA5 (apolipoprotein A5)
- APOB (apolipoprotein B)
- APOC3 (apolipoprotein C3)
- APOE (apolipoprotein E)
- CD36 (CD36 molecule (CD36 blood group))
- CEL (carboxyl ester lipase)
- CES1 (carboxylesterase 1)
- CETP (cholesteryl ester transfer protein)
- CPT1A (carnitine palmitoyltransferase 1A)
- CPT1B (carnitine palmitoyltransferase 1B)
- CPT2 (carnitine palmitoyltransferase 2)
- DGAT1 (diacylglycerol O-acyltransferase 1)
- DGAT2 (diacylglycerol O-acyltransferase 2)
- LIPA (lipase A, lysosomal acid type)
- LIPC (lipase C, hepatic type)
- LIPE (lipase E, hormone sensitive type)
- LIPF (lipase F, gastric type)
- LIPG (lipase G, endothelial type)
- LPL (lipoprotein lipase)
- MGLL (monoglyceride lipase)
- MOGAT1 (monoacylglycerol O-acyltransferase 1)
- MOGAT2 (monoacylglycerol O-acyltransferase 2)
- MOGAT3 (monoacylglycerol O-acyltransferase 3)
- MTTP (microsomal triglyceride transfer protein)
- P4HB (prolyl 4-hydroxylase subunit beta)
- PLB1 (phospholipase B1)
- PNLIP (pancreatic lipase)
- PNLIPRP1 (pancreatic lipase related protein 1)
- PNLIPRP2 (pancreatic lipase related protein 2 (gene/pseudogene))
- PNPLA3 (patatin like domain 3, 1-acylglycerol-3-phosphate O-acyltransferase)
- PNPLA4 (patatin like domain 4, phospholipase and triacylglycerol lipase)
- SLC27A1 (solute carrier family 27 member 1)

Link: http://www.hmdb.ca/metabolites/HMDB42800
